Organism: Homo sapiens
Source: Orphanet rare diseases and associated genes

Associated genes (2):
- HBA1 (hemoglobin subunit alpha 1): disease-causing germline mutation(s)
- HBA2 (hemoglobin subunit alpha 2): disease-causing germline mutation(s)

Disease: Hemoglobin Bart's fetalis syndrome
A severe form of alpha-thalassemia that is mostly lethal, and associated with severe long-term outcome and lifelong transfusions in survivors. It is characterized by fetal onset of generalized edema, pleural and pericardial effusions, and severe hypochromic anemia.
Identifier: ORPHA:163596
Parent terms: is a Alpha-thalassemia
